chrna4
Homo sapiens, Harmonizome dataset GeneRIF Biological Term Annotations

cholinergic receptor, nicotinic, alpha 4 (neuronal). This gene encodes a nicotinic acetylcholine receptor, which belongs to a superfamily of ligand-gated ion channels that play a role in fast signal transmission at synapses. These pentameric receptors can bind acetylcholine, which causes an extensive change in conformation that leads to the opening of an ion-conducting channel across the plasma membrane. This protein is an integral membrane receptor subunit that can interact with either nAChR beta-2 or nAChR beta-4 to form a functional receptor. Mutations in this gene cause nocturnal frontal lobe epilepsy type 1. Polymorphisms in this gene that provide protection against nicotine addiction have been described. Alternative splicing results in multiple transcript variants. [provided by RefSeq, Feb 2012] (NCBI Entrez Gene Database, 1137)

Set type: biological term
Association: gene-biological term associations from literature-supported statements describing functions of genes
Measurement: association by literature curation

Genes (13):
APOE, CCND1, CHRNA2, CHRNA3, CHRNA4, CHRNA6, CHRNB2, CHRNB4, DRD2, DRD4, NTRK2, SLC6A3, SLC6A4
